Heterotaxy
Homo sapiens, Human Protein Atlas

Genes (15):
- GALNT11 (polypeptide N-acetylgalactosaminyltransferase 11)
- CIROP (ciliated left-right organizer metallopeptidase)
- NODAL (nodal growth differentiation factor)
- CFC1 (cryptic, EGF-CFC family member 1)
- ACVR2B (activin A receptor type 2B)
- CFAP53 (cilia and flagella associated protein 53)
- LEFTY2 (left-right determination factor 2)
- MNS1 (meiosis specific nuclear structural 1)
- PKD1L1 (polycystin 1 like 1, transient receptor potential channel interacting)
- SMAD2 (SMAD family member 2)
- ZIC3 (Zic family zinc finger 3)
- DAND5 (DAN domain BMP antagonist family member 5)
- CFAP45 (cilia and flagella associated protein 45)
- CFAP52 (cilia and flagella associated protein 52)
- MMP21 (matrix metallopeptidase 21)
